Supernumerary Teeth MP:0004033
Mus musculus, Enrichr library MGI Mammalian Phenotype Level 4 2024

Set type: genes associated with a phenotype
Resource: http://www.informatics.jax.org/

Genes (10):
- Crebbp (CREB binding protein)
- Edar (ectodysplasin-A receptor)
- Osr2 (odd-skipped related 2)
- Rps6ka3 (ribosomal protein S6 kinase A3)
- Sostdc1 (sclerostin domain containing 1)
- Sp6 (trans-acting transcription factor 6)
- Spry2 (sprouty RTK signaling antagonist 2)
- Spry4 (sprouty RTK signaling antagonist 4)
- Tnfsf11 (tumor necrosis factor (ligand) superfamily, member 11)
- TP63
